# gga-miR-6644-3p

Organism: Gallus gallus
Source: miRDB v6.0
Method: targets predicted by MirTarget, scored from 50 to 100; a score above 80 is most likely real

Predicted targets, score 80 to 90 (8):
SLC12A9, STK17B, ADIPOQ, DMXL1, KLF13, SETD2, FOXP2, PGGT1B

Predicted targets, score 90 to 100 (6):
- AP1M1 (adaptor related protein complex 1 mu 1 subunit)
- TSHZ3 (teashirt zinc finger homeobox 3)
- GRIN3A (glutamate ionotropic receptor NMDA type subunit 3A)
- SCN8A (sodium voltage-gated channel alpha subunit 8)
- GPR87 (G protein-coupled receptor 87)
- TFAP2A (transcription factor AP-2 alpha)

Transcript models since retired from RefSeq, score 80 or more (4):
XM_015300259 XM_015289393 XM_015300258 XM_015275846
